Gene set: oligosaccharide-lipid intermediate biosynthetic process (GO:0006490)
Species: Caenorhabditis elegans
Database: WormEnrichr library Coexpression Predicted GO Biological Process 2018
Set type: genes predicted for the term from their co-expression with genes already linked to it

Genes (200):
abi-1, acl-11, acl-3, acl-6, acl-9, adm-4, air-1, aka-1, algn-8, aos-1, ape-1, app-1, asb-1, asfl-1, atx-3, B0041.5, bath-42, C04B4.2, C11D2.4, C17G10.1, C47E12.2, C55B6.1, cas-2, ccnk-1, cdc-25.1,
cdc-7, cec-10, cgt-3, chin-1, chl-1, chn-1, cogc-5, cpb-3, cpna-3, crml-1, ctns-1, cup-15, cup-5, cutc-1, cyb-2.1, cyb-2.2, cyp-31A3, czw-1, daf-18, dagl-2, dhhc-3, dhhc-6, drp-1, dvc-1, edc-3,
ehbp-1, eif-2A, eri-1, erl-1, exo-1, exo-3, F13H10.3, F25G6.9, F44B9.8, F44E7.4, F52B5.2, F52C6.3, F56D2.2, fem-3, fsn-1, gen-1, gla-3, gld-3, glp-1, gly-20, gna-2, gon-14, got-2.1, gpd-1, gpd-4,
gphr-1, gro-1, gtf-2H3, him-3, hira-1, hop-1, hpr-17, hrdl-1, hxk-1, ifet-1, ima-1, ima-2, imp-3, ints-2, inx-14, inx-22, ire-1, K12D12.5, lag-1, lst-4, mans-4, marc-3, mdt-6, meg-1, meg-2,
meg-4, mel-26, mes-1, mett-10, mex-5, mex-6, mogs-1, mom-2, mre-11, mut-14, mut-7, mutd-1, nish-1, nmrk-1, nos-1, npp-22, nprl-3, nra-2, nse-1, nse-4, ntl-2.2, ntp-1, nxf-2, oma-2, ooc-3,
orc-1, pak-2, pal-1, pas-2, pas-4, pash-1, patr-1, pbs-4, pgap-1, pgap-2, pgm-3, pgs-1, plk-1, pold-1, popl-7, pos-1, prp-18, prx-19, psf-1, ptr-2, puf-5, puf-6, puf-8, pzf-1, rad-8,
ran-3, rbbp-5, rbg-3, rcor-1, rde-3, rml-1, rpn-5, rpn-8, rpn-9, rpt-1, rpt-2, rpt-3, rtel-1, samp-1, sel-10, snpc-1.2, spn-4, spr-2, sqv-5, sqv-7, sun-1, swah-1, szy-4, T03F1.12, T09F3.2,
T12C9.7, tbc-2, tbp-1, tdpt-1, tsen-54, tsp-12, uba-1, ufd-3, usip-1, usp-46, usp28, vacl-14, vps-26, vps-35, vps-39, wago-4, wee-1.3, xpo-3, zif-1, zipt-1, zipt-11, zipt-7.1, ZK973.1, zwl-1, zyg-11
